Organism: Homo sapiens
Source: Gene Ontology annotations
Aspect: biological process
Evidence codes: IBA biological aspect of ancestor; IDA direct assay; IEA electronic annotation; IMP mutant phenotype; TAS traceable author statement

Genes annotated directly (11):
- FGF2 (fibroblast growth factor 2): involved in, IDA PMID:19577615
- HYAL3 (hyaluronidase 3): involved in, IDA PMID:12084718; IDA (occurs in keratinocyte) PMID:21699545; IEA; IBA
- HYAL4 (hyaluronidase 4): involved in, TAS; IBA
- CD44 (CD44 molecule (IN blood group)): involved in, IMP PMID:16945930; IDA PMID:17170110
- HYAL2 (hyaluronidase 2): involved in, IDA PMID:15090545; IDA PMID:17170110; IDA (occurs in platelet) PMID:19443707; IDA (occurs in bronchial epithelial cell) PMID:20554532; 4 more
- TGFB1 (transforming growth factor beta 1): involved in, IDA PMID:17324121
- SPAM1 (sperm adhesion molecule 1): involved in, TAS; IBA
- SLC9A1 (solute carrier family 9 member A1): involved in, IDA PMID:15090545
- GUSB (glucuronidase beta): acts upstream of or within, IDA PMID:7354065 | involved in, IBA; IEA
- CEMIP (cell migration inducing hyaluronidase 1): involved in, IMP PMID:23509262; TAS; IEA
- HYAL1 (hyaluronidase 1): involved in, IDA PMID:11296287; IDA PMID:12084718; IDA PMID:17170110; IDA PMID:20473947; 5 more

Genes annotated directly: involved in, IEA (6):
CEMIP2, HEXA, HEXB, HMMR, LYVE1, STAB2

GO term: hyaluronan catabolic process
The chemical reactions and pathways resulting in the breakdown of hyaluronan, the naturally occurring anionic form of hyaluronic acid. Hyaluronan is a type of non-sulfated glycosaminoglycan composed of the repeating disaccharide unit beta(1,4)-D-glucuronic acid-beta(1,3)-N-acetyl-D-glucosamine.
Identifier: GO:0030214
Synonyms: hyaluronan breakdown; hyaluronan catabolism; hyaluronan degradation
Parent terms: is a glycosaminoglycan catabolic process; is a hyaluronan metabolic process
